# Parkinson's disease 8

Organism: Xenopus laevis
Source: Alliance of Genome Resources disease annotations
Evidence codes: IEA electronic annotation

A late onset Parkinson's disease that has material basis in heterozygous mutation in the LRRK2 gene, which encodes leucine rich repeat kinase 2 (dardarin), on chromosome 12q12.

Associated genes (1):
- lrrk2.L (leucine-rich repeat kinase 2 L homeolog): implicated via orthology, IEA based on LRRK2 (Hsa)

Identifier: DOID:0060371
Synonyms: autosomal dominant Parkinson's disease 8; autosomal dominant Parkinson disease 8; LRRK2-RELATED CONDITION; PARK8; Parkinson disease 8
Parent terms: is a autosomal dominant disease; is a late onset Parkinson's disease
